Nelfinavir mesylate
Homo sapiens, DSigDB

Evidence: approved drug, PubChem bioassay activity

Targets (11):
- AR (androgen receptor): Ratio Potency (uM) 6.00644 uM; Potency 6.7393 uM; Potency 10.6822 uM; Potency 26.6032 uM
- ATXN2 (ataxin 2): Potency 11.2202 uM
- CYP19A1 (cytochrome P450 family 19 subfamily A member 1): Potency 23.6945 uM; Potency 26.6032 uM
- CYP3A4 (cytochrome P450 family 3 subfamily A member 4): Potency 1.5849 uM
- ESR1 (estrogen receptor 1): Ratio Potency (uM) 9.51956 uM; Potency 10.6811 uM
- HSPB1 (heat shock protein family B (small) member 1): Ratio Potency (uM) 47.7108 uM
- NFE2L2 (NFE2 like bZIP transcription factor 2): Potency 26.6032 uM
- NR3C1 (nuclear receptor subfamily 3 group C member 1): Potency 10.6811 uM; Ratio Potency (uM) 53.5324 uM
- PPARG (peroxisome proliferator activated receptor gamma): Potency 26.6011 uM
- PPP1CA (protein phosphatase 1 catalytic subunit alpha)
- RORC (RAR related orphan receptor C): Potency 8.4127 uM
